Compounds and their targets, Probes & Drugs
Organism: Homo sapiens

PD135751: MURA (covalent; biochemical pActivity 4.99)
PD140104: MURA (covalent; biochemical pActivity 5.07); MURA2 (covalent; biochemical pActivity 4.92)
CYCLOHEXYLAMINE: MURA (inhibitor)
PD132152: MURA (inhibitor; covalent)
PD140109: MURA2 (covalent; biochemical pActivity 4.73); MURA (covalent; biochemical pActivity 5.5)
PD140102: MURA2 (covalent; biochemical pActivity 4.79); MURA (covalent; biochemical pActivity 4.65)
PD004735: MURD (biochemical pActivity 5.26)
WAY-312461: MURF (biochemical pActivity 4.8)
PD005731: MURF (biochemical pActivity 5.1)
PD096082: MURF (biochemical pActivity 5.85)
PD004873: MURI (biochemical pActivity 5.24)
PD096167: MURI (biochemical pActivity 5.62)
PD121188: MURI (biochemical pActivity 5.7)
PD095816: MURI (biochemical pActivity 6.92)
PD121190: MURI (biochemical pActivity 7.6)
PD005007: MURI (biochemical pActivity 7.8)
PD194602: MUTM (inhibitor; covalent)
PD128857: MVD (biochemical pActivity 7.82)
PMID17888661C19: MVD (competitive inhibitor)
PMID17888661C18: MVD (competitive inhibitor; biochemical pActivity 4.1)
PD049882: MVD (competitive inhibitor; biochemical pActivity 5.12)
PD050361: MVD (competitive inhibitor; biochemical pActivity 5.19)
PD049442: MVD (competitive inhibitor; biochemical pActivity 5.38)
PD048858: MVD (competitive inhibitor; biochemical pActivity 5.59)
PD047400: MVD (competitive inhibitor; biochemical pActivity 5.7)
analog 3 (Vlattas et al., 1996): MVD (competitive inhibitor; biochemical pActivity 6.12)
PD050243: MVD (competitive inhibitor; biochemical pActivity 7.21)
PD048372: MVD (competitive inhibitor; biochemical pActivity 7.43)
diphosphoglycolyl proline: MVD (competitive inhibitor; biochemical pActivity 8.64)
PD050206: MVD (inhibitor; biochemical pActivity 5.52)
dolichol phosphate: MVK (competitive inhibitor; biochemical pActivity 4.08)
FARNESOL: MVK (competitive inhibitor; biochemical pActivity 4.14)
(RS)-5-diphosphomevalonate: MVK (feedback inhibitor)
GERANYL DIPHOSPHATE: MVK (feedback inhibitor; biochemical pActivity 6.94); MVD (feedback inhibitor; biochemical pActivity 4.74); FDPS (inhibitor)
farnesyl thiodiphosphate: MVK (inhibitor; biochemical pActivity 7.54)
Alantolactone: MYB (cellular pActivity 4.63); MURA (covalent)
ARGLABIN: MYB (cellular pActivity 4.76)
Dehydrocostus lactone: MYB (cellular pActivity 5.02); MURA (covalent)
METHYL RED: MYC (biochemical pActivity 4.36)
PD119196: MYC (biochemical pActivity 4.55); PTPA (biochemical pActivity 5.8); PTPN1 (biochemical pActivity 5.52)
